Organism: Mus musculus
Source: Gene Ontology annotations
Aspect: biological process
Evidence codes: IMP mutant phenotype

Genes annotated directly (2):
- Mkx (mohawk homeobox): acts upstream of or within, IMP PMID:20498044; IMP (results in formation of limb) PMID:20696843; IMP (results in formation of tail) PMID:20696843; IMP (results in formation of tendon) PMID:20696843; 6 more
- Scx (scleraxis scleraxis bHLH transcription factor): involved in, IMP PMID:14568104; IMP PMID:17567668

Further genes annotated to more specific terms (1):
- Bmp4 (bone morphogenetic protein 4)

GO term: tendon formation
The process that gives rise to a tendon. This process pertains to the initial formation of a tendon from unspecified parts.
Identifier: GO:0035992
Parent terms: is a anatomical structure formation involved in morphogenesis; part of tendon development
Child terms with annotated genes: tendon cell differentiation (3)
